Organism: Homo sapiens
Source: Enrichr library Rummagene transcription factors
Set type: gene sets mined from supplementary tables of open-access papers
Resource: https://rummagene.com/

Genes (31):
- ATP6V1E1 (ATPase H+ transporting V1 subunit E1)
- ROR1 (ROR family WNT receptor 1)
- NUAK1 (NUAK family kinase 1)
- LOXL2 (lysyl oxidase like 2)
- BMPR2 (bone morphogenetic protein receptor type 2)
- DUSP3 (dual specificity phosphatase 3)
- PPP2R3A (protein phosphatase 2 regulatory subunit B''alpha)
- PIN4 (peptidylprolyl cis/trans isomerase, NIMA-interacting 4)
- P4HA2 (prolyl 4-hydroxylase subunit alpha 2)
- NAGK (N-acetylglucosamine kinase)
- TRIO (trio Rho guanine nucleotide exchange factor)
- FUT4 (fucosyltransferase 4)
- AAK1 (AP2 associated kinase 1)
- HIF1A (hypoxia inducible factor 1 subunit alpha)
- CCN2 (cellular communication network factor 2)
- ADCY9 (adenylate cyclase 9)
- RNF19A (ring finger protein 19A, RBR E3 ubiquitin protein ligase)
- PLK2 (polo like kinase 2)
- DHCR24 (24-dehydrocholesterol reductase)
- GALNT10 (polypeptide N-acetylgalactosaminyltransferase 10)
- ATP6V1D (ATPase H+ transporting V1 subunit D)
- DEGS1 (delta 4-desaturase, sphingolipid 1)
- CYP1B1 (cytochrome P450 family 1 subfamily B member 1)
- EXT1 (exostosin glycosyltransferase 1)
- GLS (glutaminase)
- MAPKAPK2 (MAPK activated protein kinase 2)
- CHST3 (carbohydrate sulfotransferase 3)
- SLC30A1 (solute carrier family 30 member 1)
- ATP2A3 (ATPase sarcoplasmic/endoplasmic reticulum Ca2+ transporting 3)
- HYI (hydroxypyruvate isomerase (putative))
- NDST1 (N-deacetylase and N-sulfotransferase 1)

Gene set: PMC3807112-srep03041-s5.xls-Genes In HMR Neg corr-Ensembl Gene ID NR4A1
Study: PMC3807112
